GO term: ADP-specific glucokinase activity
Species: Gallus gallus
Database: Gene Ontology annotations
Description: Catalysis of the reaction: ADP + D-glucose = AMP + D-glucose 6-phosphate.
Identifier: GO:0043843
Parent terms: is a kinase activity; is a phosphotransferase activity, alcohol group as acceptor
Aspect: molecular function
Evidence codes: IBA biological aspect of ancestor; IEA electronic annotation

Genes annotated directly (1):
- ADPGK (ADP dependent glucokinase): enables, IBA; IEA
